GO term: rRNA base methylation
Species: Sus scrofa
Database: Gene Ontology annotations
Description: The addition of a methyl group to an atom in the nucleoside base portion of a nucleotide residue in an rRNA molecule.
Identifier: GO:0070475
Parent terms: is a rRNA methylation
Child terms with annotated genes: rRNA (guanine-N7)-methylation (2)
Aspect: biological process
Evidence codes: IBA biological aspect of ancestor; IEA electronic annotation

Genes annotated directly (6):
- METTL15 (methyltransferase like 15): involved in, IBA; IEA
- NOP2 (NOP2 nucleolar protein): involved in, IBA
- FDXACB1 (ferredoxin-fold anticodon binding domain containing 1): involved in, IEA; IBA
- NSUN6 (NOP2/Sun RNA methyltransferase 6): involved in, IBA
- EMG1 (EMG1 N1-specific pseudouridine methyltransferase): involved in, IEA; IBA
- NSUN5 (NOP2/Sun RNA methyltransferase 5): involved in, IBA; IEA

Further genes annotated to more specific terms (2):
BUD23, TRMT112
